Organism: Homo sapiens
Source: Human Phenotype Ontology gene annotations

Genes with this phenotype in their diseases (9):
- PRMT7 (protein arginine methyltransferase 7): Short stature-brachydactyly-obesity-global developmental delay syndrome (ORPHA:464288, occasional)
- TP63 (tumor protein p63): EEC syndrome (ORPHA:1896, frequent); ectrodactyly, ectodermal dysplasia, and cleft lip-palate syndrome 3 (OMIM:604292)
- FGFR2 (fibroblast growth factor receptor 2): LADD syndrome 1 (OMIM:149730)
- HLA-DRB1 (major histocompatibility complex, class II, DR beta 1): Sarcoidosis (ORPHA:797, occasional)
- SATB2 (SATB homeobox 2): SATB2-associated syndrome due to a chromosomal rearrangement (ORPHA:251028, occasional)
- BTNL2 (butyrophilin like 2): Sarcoidosis (ORPHA:797, occasional)
- PIK3CD (phosphatidylinositol-4,5-bisphosphate 3-kinase catalytic subunit delta): Activated PI3K-delta syndrome 1 (ORPHA:693661, occasional)
- LEMD3 (LEM domain containing 3): Isolated osteopoikilosis (ORPHA:166119, occasional)
- IGSF3 (immunoglobulin superfamily member 3): familial congenital nasolacrimal duct obstruction (OMIM:149700, occasional)

Phenotype: Dacryocystitis
Inflammation of the nasolacrimal sac.
Identifier: HP:0000620
Synonyms: Dacrocystitis; Infection of the lacrimal sac
Parent terms: is a Abnormal nasolacrimal system morphology
